# rhombomere 3

Organism: Danio rerio
Source: FishEnrichr library Phenotype GeneRIF Predicted zscore
Set type: genes predicted for the term from their co-expression with genes already linked to it

Genes (97):
- ackr3b (atypical chemokine receptor 3b)
- ajuba (ajuba LIM protein)
- alcamb (activated leukocyte cell adhesion molecule b)
- boc (BOC cell adhesion associated, oncogene regulated)
- cdh2 (cadherin 2, type 1, N-cadherin (neuronal))
- cdkn1ca (cyclin dependent kinase inhibitor 1Ca)
- cdon (cell adhesion associated, oncogene regulated)
- cdx4 (caudal type homeobox 4)
- cemip2 (cell migration inducing hyaluronidase 2)
- cers2b (ceramide synthase 2b)
- cldn5a (claudin 5a)
- col18a1a (collagen type XVIII alpha 1 chain a)
- col4a5 (collagen type IV alpha 5 chain)
- col4a6 (collagen, type IV, alpha 6)
- cxcl12b (C-X-C motif chemokine ligand 12b)
- cyp26c1 (cytochrome P450 family 26 subfamily C member 1)
- cyp2aa9 (cytochrome P450, family 2, subfamily AA, polypeptide 9)
- dag1 (dystroglycan 1)
- dbx1b (developing brain homeobox 1b)
- dla (deltaA)
- dld (deltaD)
- dlx3b (distal-less homeobox 3b)
- efemp2a (EGF-like fibulin extracellular matrix protein 2a)
- efnb2b (ephrin B2b)
- epha4a (eph receptor A4a)
- ephb4a (eph receptor B4a)
- ewsr1a (EWS RNA binding protein 1a)
- fbn3 (fibrillin 3)
- fezf2 (FEZ family zinc finger 2)
- fgf3 (fibroblast growth factor 3)
- fgfr1a (fibroblast growth factor receptor 1a)
- fgfr2 (fibroblast growth factor receptor 2)
- flncb (filamin C, gamma b (actin binding protein 280))
- foxc1a (forkhead box C1a)
- fras1 (Fraser extracellular matrix complex subunit 1)
- frem1b (Fras1 related extracellular matrix 1b)
- frem3 (Fras1 related extracellular matrix 3)
- fzd7a (frizzled class receptor 7a)
- gli1 (GLI family zinc finger 1)
- gli2a (GLI family zinc finger 2a)
- gli2b (GLI family zinc finger 2b)
- greb1 (growth regulating estrogen receptor binding 1)
- her8a (hairy-related 8a)
- hes3 (hes family bHLH transcription factor 3)
- hmcn2 (hemicentin 2)
- hoxb1a (homeobox B1a)
- hoxb4a (homeobox B4a)
- hoxc9a (homeobox C9a)
- hoxd4a (homeobox D4a)
- igf2bp1 (insulin like growth factor 2 mRNA binding protein 1)
- jam3b (junctional adhesion molecule 3b)
- kdm6ba (lysine demethylase 6Ba)
- krt8 (keratin 8)
- lama1 (laminin subunit alpha 1)
- lama5 (laminin subunit alpha 5)
- lamb1a (laminin subunit beta 1a)
- lfng (LFNG O-fucosylpeptide 3-beta-N-acetylglucosaminyltransferase)
- mdka (midkine a)
- meis3 (myeloid ecotropic viral integration site 3)
- meox1 (mesenchyme homeobox 1)
- mmp15b (matrix metallopeptidase 15b)
- myf5 (myogenic factor 5)
- net1 (neuroepithelial cell transforming 1)
- neurog1 (neurogenin 1)
- nkx2.7 (NK2 transcription factor related 7)
- nkx6-1 (NK6 homeobox 1)
- nkx6-2 (NK6 homeobox 2)
- nog1 (noggin 1)
- notch3 (notch receptor 3)
- nr2e1 (nuclear receptor subfamily 2, group E, member 1)
- nrarpa (NOTCH regulated ankyrin repeat protein a)
- olig4 (oligodendrocyte transcription factor 4)
- paics (phosphoribosylaminoimidazole carboxylase, phosphoribosylaminoimidazole succinocarboxamide synthetase)
- pard6gb (par-6 family cell polarity regulator gamma b)
- pax3a (paired box 3a)
- pax3b (paired box 3b)
- plod1a (procollagen-lysine, 2-oxoglutarate 5-dioxygenase 1a)
- ptch2 (patched 2)
- qkia (QKI, KH domain containing, RNA binding a)
- rax (retina and anterior neural fold homeobox)
- sec31a (SEC31 homolog A, COPII coat complex component)
- serpinh1b (serpin peptidase inhibitor, clade H (heat shock protein 47), member 1b)
- smo (smoothened, frizzled class receptor)
- sox21a (SRY-box transcription factor 21a)
- sox9a (SRY-box transcription factor 9a)
- sulf1 (sulfatase 1)
- tfap2a (transcription factor AP-2 alpha)
- tfap2c (transcription factor AP-2 gamma (activating enhancer binding protein 2 gamma))
- tnnt2c (troponin T2c, cardiac)
- unc45b (unc-45 myosin chaperone B)
- vangl2 (VANGL planar cell polarity protein 2)
- wls (Wnt ligand secretion mediator)
- wnt5b (wingless-type MMTV integration site family, member 5b)
- yap1 (Yes1 associated transcriptional regulator)
- zbtb16a (zinc finger and BTB domain containing 16a)
- zeb1b (zinc finger E-box binding homeobox 1b)
- znf503 (zinc finger protein 503)
